oligosaccharide metabolic process
Saccharomyces cerevisiae S288C, Gene Ontology annotations

The chemical reactions and pathways involving oligosaccharides, molecules with between two and (about) 20 monosaccharide residues connected by glycosidic linkages.

Identifier: GO:0009311
Synonyms: oligosaccharide metabolism
Parent terms: is a carbohydrate metabolic process
Child terms with annotated genes: disaccharide metabolic process (21); oligosaccharide biosynthetic process (7); oligosaccharide catabolic process (13); raffinose metabolic process (1)
Aspect: biological process
Evidence codes: IDA direct assay; IEA electronic annotation

Genes annotated directly (3):
- CWH41 (mannosyl-oligosaccharide glucosidase): involved in, IEA
- LLP1 (dolichol-linked oligosaccharide pyrophosphatase LLP1): involved in, IDA PMID:41020759
- YMR196W (uncharacterized protein): involved in, IEA

Further genes annotated to more specific terms (22):
AMS1, ATH1, ELM1, HSP104, IMA1, IMA2, IMA3, IMA4, IMA5, MAL11, MAL12, MAL32, NTH1, NTH2, PGM1, PGM2, SUC2, TPS1, TPS2, TPS3, TSL1, UGP1
